Gene-disease associations from all sources, text mining included, DisGeNET
Organism: Homo sapiens

Memory, Episodic: FASTKD2, CAMTA1
Mendelson Syndrome: NOS2
Meningeal Gliomatosis: PTEN
Meningeal Lymphoma: CDR3
Meningeal calcification: COL11A1
Meningeal melanomatosis: SMUG1
Meningioangiomatosis: MKI67, NF2, SMARCB1, MIB1
Meningioma of optic nerve sheath: SST
Meningism: IFNA2, CSF2, LAMC2, MIR29A
Meningitic respiration: CASP3, TAC1
Meningitis caused by Streptococcus agalactiae: CSF2, IL1B, LAMC2, TNF
Meningitis, Fungal: YAP1
Meningitis, Listeria: IFNG, TLR2
Meningitis, Meningococcal, Serogroup A: C9, CFP, SLC11A1
Meningitis, Meningococcal, Serogroup B: C9, CFP, SLC11A1
Meningitis, Meningococcal, Serogroup C: C9, CFP, SLC11A1
Meningitis, Meningococcal, Serogroup W-135: C9, CFP, SLC11A1
Meningitis, Meningococcal, Serogroup Y: C9, CFP, SLC11A1
Meningococcal bacteraemia: GLRX, CFH
Meningococcal conjunctivitis: NHS
Meningoencephalomyelitis: GFAP, CSF2, LAMC2
Menopausal depression: BDNF, ESR2, MIR99A
Menstrual epilepsy: PGR
Menstruation, Retrograde: HMGB1, SOX9, VEGFA
Mental Retardation And Microcephaly With Pontine And Cerebellar Hypoplasia: CASK
Mental Retardation with Spastic Paraplegia: ATRX
Mental Retardation, Autosomal Dominant 1: MBD5, RBM19
Mental Retardation, Autosomal Dominant 3: CDH15
Mental Retardation, Autosomal Dominant 4: KIRREL3, ST3GAL4
Mental Retardation, Autosomal Dominant 5: SYNGAP1
Mental Retardation, Autosomal Recessive 2: CRBN
Mental Retardation, Fra12a Type: DIP2B
Mental Retardation, Severe, With Spasticity And Pigmentary Tapetoretinal Degeneration: ENFL2
Mental Retardation, Short Stature, Facial Anomalies, and Joint Dislocations: FBXL3, CLN5
Mental Retardation, X-Linked 30: PAK3, DLG3, GDI1
Mental Retardation, X-Linked 45: ZNF81, DLG3, GDI1
Mental Retardation, X-Linked 46: ARHGEF6, DLG3, GDI1, HPRT1, THOC2
Mental Retardation, X-Linked 47: DLG3, GDI1
Mental Retardation, X-Linked 58: TSPAN7, DLG3, GDI1
Mental Retardation, X-Linked 63: ACSL4, DLG3, GDI1
